Organism: Drosophila melanogaster
Source: FlyBase phenotype annotations (phenotypic class, or the anatomical structure affected)

Genes whose perturbation gives this phenotype (53):
- aurA (aurora A): aurA<8839> (third instar larval stage) PMID:26568519; aurA<949> (third instar larval stage) PMID:30612150; aurA<949> (third instar larval stage, conditional) PMID:30612150
- ball (ballchen): ball<E107> (third instar larval stage) PMID:25501812
- BubR1 (Bub1-related kinase): BubR1<A1204K.GFP(S65T)> PMID:19951912
- c(3)G (crossover suppressor on 3 of Gowen): c(3)G<ccΔ3> (oogenesis, progressive) PMID:31570610; c(3)G<ccΔ1> (oogenesis, progressive) PMID:31570610; c(3)G<68> (oogenesis, oogenesis) PMID:31570610; 1 more
- cav (caravaggio): cav<1> (larval stage) PMID:26110638
- Cdc27 (Cell division cycle 27): Cdc27<L7123> (increased number) PMID:12953067; Cdc27<S092309> PMID:12953067; Cdc27<L7123> PMID:12953067
- csw (corkscrew): csw<G0170> PMID:17306545
- ddbt (deadbeat): ddbt<Z4344> (embryonic stage, paternal effect) PMID:27029731
- DNAlig4 (DNA ligase 4): DNAlig4<11> PMID:22446318
- flw (flapwing): flw<G0172> PMID:17306545
- gnu (giant nuclei): gnu<305> PMID:28555567
- Grip84 (Gamma-tubulin ring protein 84): Grip84<PG66> (third instar larval stage) PMID:16236791; Grip84<R20> (third instar larval stage) PMID:16236791; Grip84<PG36> (third instar larval stage) PMID:16236791
- Incenp (Inner centromere protein): Incenp<QA26> PMID:16824953
- Ipo9 (Importin 9): Ipo9<KO> (oogenesis stage S14) PMID:33632744; Ipo9<KO> (embryonic stage, maternal effect) PMID:33632744
- mei-41 (meiotic 41): mei-41<29D> (larval stage) PMID:20153199; mei-41<29D> (third instar larval stage) PMID:30612150; mei-41<29D> (male, third instar larval stage) PMID:25340516; 1 more
- mh (maternal haploid): mh<6> (embryonic stage, maternal effect) PMID:28615282; mh<9> (embryonic stage, maternal effect) PMID:28615282
- mle (maleless): mle<1> PMID:18451980
- moi (modigliani): moi<M12> (larval stage) PMID:26110638; moi<L47Q> PMID:27835648; moi<G45R> PMID:27835648
- mre11 (meiotic recombination 11): mre11<DC> (larval stage) PMID:26110638; mre11<unspecified> (third instar larval stage 2) PMID:16203987
- ms(3)K81 (male sterile (3) K81): ms(3)K81<unspecified> (paternal effect) PMID:21383184
- ms(3)Z2203: ms(3)Z2203<Z2203> PMID:18405358
- mu2 (mutator 2): mu2<1> PMID:22446318
- Myb (Myb oncogene-like): Myb<MH107> PMID:18316477
- Myt1 (Myt1): Myt1<1> (adult stage, male) PMID:27170181
- nbs (nbs): nbs<1> (third instar larval stage 2) PMID:16203987; nbs<2K> PMID:22446318; nbs<1> (larval stage) PMID:26110638
- Orc6 (Origin recognition complex subunit 6): Orc6<35> (larval stage) PMID:33037049; Orc6<35> (third instar larval stage) PMID:26139588
- P32 (P32): P32<2> PMID:25228646
- peo (pendolino): peo<h> (larval stage) PMID:26110638; peo<1> (larval stage) PMID:26110638
- per (period): per<01> (larval stage) PMID:39682693
- Pif1 (Pif1 DNA helicase): Pif1<167> (embryonic stage, maternal effect) PMID:31537623
- pnut (peanut): pnut<mut1> (larval stage) PMID:29079679
- PpV (Protein phosphatase V): PpV<X9> (pre-blastoderm stage) PMID:31484673; PpV<X9> (germline clone, maternal effect, pre-blastoderm stage) PMID:31484673; PpV<X9> (embryonic stage 4, germline clone, maternal effect) PMID:31484673
- rad50 (rad50): rad50<Δ5.1> (third instar larval stage) PMID:30612150
- RecQ4 (RecQ4 helicase): RecQ4<14> PMID:19572017; RecQ4<19>
- san (separation anxiety): san<4> (embryonic stage 4, germline clone) PMID:18801358; san<4> PMID:18801358
- sea (scheggia): sea<EP3364> (larval stage) PMID:31019471
- Set8 (SET domain containing 8): Set8<20> PMID:17227890
- sip2 (septin interacting protein 2): sip2<7> (larval stage) PMID:30726162; sip2<7> (larval stage, increased number) PMID:30726162
- spn-A (spindle A): spn-A<1> (third instar larval stage) PMID:30612150
- Sse (Separase): Sse<dft> (larval stage) PMID:26778495
- ssp3 (short spindle 3): ssp3<M3> (spermatogenesis) PMID:32527956; ssp3<M1> (spermatogenesis) PMID:32527956
- tea (telomere ends associated): tea<2-1> PMID:27835648
- tefu (telomere fusion): tefu<unspecified> (third instar larval stage 2) PMID:16203987; tefu<ZIII-5190> PMID:22446318; tefu<atm-3> (male, third instar larval stage) PMID:25340516; 1 more
- timeout (timeout): timeout<c01927> (larval stage) PMID:20153199; timeout<f00297> (larval stage) PMID:20153199; timeout<f05903> (larval stage) PMID:20153199; 1 more
- Tm1 (Tropomyosin 1): Tm1<Thor-GFP> (embryonic stage) PMID:19567471
- Top2 (Topoisomerase 2): Top2<suo1> PMID:12654903; Top2<suo1> (third instar larval stage) PMID:25340516
- ver (verrocchio): ver<D96G> PMID:27835648; ver<L101P> PMID:27835648; ver<D9G> PMID:27835648; 2 more
- vrs (versager): vrs<Z2566> (embryonic stage, paternal effect)
- wac (wee Augmin): wac<Δ12> PMID:19289792
- wash (washout): wash<Δ185> (larval stage) PMID:25754639
- woc (without children): woc<rgl> (larval stage) PMID:26110638
- wupA (wings up A): wupA<23437> (embryonic stage) PMID:19567471
- Yeti (yeti): Yeti<LP1> (larval stage) PMID:24652835

Phenotype: chromosome
